Pathway: trans, trans-farnesyl diphosphate biosynthesis
Species: Homo sapiens
Database: Biocyc, Enrichment Map gene sets
Identifier: PWY-5123

Genes (2):
- FDPS (farnesyl diphosphate synthase)
- GGPS1 (geranylgeranyl diphosphate synthase 1)
